microRNA set: UTP15
Species: Homo sapiens
Database: miEAA, NPInter mature

microRNAs (7):
hsa-miR-1303 hsa-miR-146a-3p hsa-miR-146b-3p hsa-miR-183-3p hsa-miR-548d-3p hsa-miR-589-3p hsa-miR-875-3p
